Organism: Mus musculus
Source: Alliance of Genome Resources curated wild-type expression
Aspect: anatomical structure

Genes expressed here (14):
- Abca2 (ATP-binding cassette, sub-family A member 2): (TS28, immunohistochemistry) PMID:22860215
- Ahi1 (Abelson helper integration site 1): (TS27, immunohistochemistry) PMID:18785627; (TS28, immunohistochemistry) PMID:18785627
- Barhl1 (BarH like homeobox 1): (TS27, immunohistochemistry) PMID:15044550; (TS27, knock-in reporter) PMID:15044550; 1 more
- Clu (clusterin): (TS28, RNA in situ) PMID:18620027
- Cntn2 (contactin 2): (TS27, RNA in situ) PMID:12182881
- Cntn6 (contactin 6): (TS27, RNA in situ) PMID:10717476; (TS28, RNA in situ) PMID:10717476
- Cygb (cytoglobin): (TS28, RNA in situ) PMID:16899760
- Gpr50 (G-protein-coupled receptor 50): (TS28, immunohistochemistry) PMID:22860215
- Hspb8 (heat shock protein family B (small) member 8): (TS28, RNA in situ) PMID:22213583
- Lingo1 (leucine rich repeat and Ig domain containing 1): (TS28, immunohistochemistry) PMID:18186492
- Prmt8 (protein arginine N-methyltransferase 8): (TS28, immunohistochemistry) PMID:19576965; (TS28, RNA in situ) PMID:17512914
- Rbfox3 (RNA binding protein, fox-1 homolog (C. elegans) 3): (TS28, immunohistochemistry) PMID:22860215
- Slc29a4 (solute carrier family 29 (nucleoside transporters), member 4): (TS28, immunohistochemistry) PMID:17408864
- Slc6a3 (solute carrier family 6 (neurotransmitter transporter, dopamine), member 3): (TS28, RNA in situ) PMID:25071457

Structure: lateral reticular nucleus
Identifier: EMAPA:35484
Parent terms: is a brainstem nucleus; part of medulla oblongata
